# Ncapg (non-SMC condensin I complex, subunit G)

Organism: Mus musculus
Source: ChIP-Atlas target genes
Method: ChIP-seq peaks within 1 kb of the transcription start site, averaged over public experiments; at most 1,000 genes are listed

Genes ranked by mean peak score (32):
- Mtrnr2l7 (mt-Rnr2 like 7)
- Oasl1 (2'-5' oligoadenylate synthetase-like 1)
- Asmt (acetylserotonin O-methyltransferase)
- Sspn (sarcospan)
- Plekhg1 (pleckstrin homology and RhoGEF domain containing G1)
- Rps29 (ribosomal protein S29)
- Sfi1 (Sfi1 homolog, spindle assembly associated (yeast))
- Scn8a (sodium channel, voltage-gated, type VIII, alpha)
- Map2k6 (mitogen-activated protein kinase kinase 6)
- Crebzf (CREB/ATF bZIP transcription factor)
- Tmem167b (transmembrane protein 167B)
- Npas4 (neuronal PAS domain protein 4)
- Krr1 (KRR1 small subunit processome component)
- Gm3667 (predicted gene 3667)
- Cfap418 (cilia and flagella associated protein 418)
- Top1mt (DNA topoisomerase 1, mitochondrial)
- Slc39a3 (solute carrier family 39 (zinc transporter), member 3)
- Ddx46 (DEAD box helicase 46)
- Ap1g1 (adaptor protein complex AP-1, gamma 1 subunit)
- Smarca5 (SNF2 related chromatin remodeling ATPase 5)
- Rbsn (rabenosyn, RAB effector)
- Rpl38 (ribosomal protein L38)
- Gstm1 (glutathione S-transferase, mu 1)
- Mrps31 (mitochondrial ribosomal protein S31)
- Ints10 (integrator complex subunit 10)
- Tnfaip1 (tumor necrosis factor, alpha-induced protein 1 (endothelial))
- Ift20 (intraflagellar transport 20)
- Prkcsh (protein kinase C substrate 80K-H)
- Gm10406 (predicted gene 10406)
- Fra10ac1 (FRA10A associated CGG repeat 1)
- Odad3 (outer dynein arm docking complex subunit 3)
- N4bp2l2 (NEDD4 binding protein 2-like 2)
